protein import into peroxisome matrix, docking
Xenopus tropicalis, Gene Ontology annotations

The process in which a complex formed of a peroxisome targeting sequence (PTS) receptor bound to a PTS-bearing protein docks with translocation machinery in the peroxisomal membrane.

Identifier: GO:0016560
Synonyms: peroxisome matrix protein import, docking; protein docking during peroxisome matrix protein import; protein docking during protein import into peroxisome matrix; protein docking during protein transport into peroxisome matrix; protein transport into peroxisome matrix, docking
Parent terms: is a intracellular protein localization; part of protein import into peroxisome matrix
Aspect: biological process
Evidence codes: IBA biological aspect of ancestor; IEA electronic annotation

Genes annotated directly (4):
- pex13 (peroxisomal biogenesis factor 13): acts upstream of or within, IEA | involved in, IBA
- pex14 (peroxisomal biogenesis factor 14): acts upstream of or within, IEA
- pex5 (peroxisomal biogenesis factor 5): involved in, IBA
- pex5l (peroxisomal biogenesis factor 5-like): involved in, IBA
